# optic atrophy 12

Organism: Saccharomyces cerevisiae S288C
Source: Alliance of Genome Resources disease annotations
Evidence codes: IEA electronic annotation; ISS sequence or structural similarity

An optic atrophy that is characterized by slowly progressive visual impairment with onset usually in the first decade and that has material basis in heterozygous mutation in the AFG3L2 gene on chromosome 18p11.

Associated genes (2):
- AFG3 (AAA family ATPase AFG3): implicated via orthology, IEA based on AFG3L2 (Hsa) | implicated, ISS based on AFG3L2 (Hsa) PMID:30252181
- YTA12 (m-AAA protease subunit YTA12): implicated via orthology, IEA based on AFG3L2 (Hsa) | implicated, ISS based on AFG3L2 (Hsa), SPG7 (Hsa) PMID:30252181

Identifier: DOID:0080840
Synonyms: OPA12
Parent terms: is a autosomal dominant disease; is a Hereditary Optic Atrophies
